# BMP signaling pathway WP211

Organism: Danio rerio
Source: FishEnrichr library WikiPathways 2018
Set type: genes taking part in a curated pathway

Genes (65):
- bambia (BMP and activin membrane bound inhibitor a)
- msx1a (muscle segment homeobox 1a)
- grem2b (gremlin 2, DAN family BMP antagonist b)
- bmp7a (bone morphogenetic protein 7a)
- glula (glutamate-ammonia ligase (glutamine synthase) a)
- agfg1a (ArfGAP with FG repeats 1a)
- fstl3 (follistatin like 3)
- smad5 (SMAD family member 5)
- gata4 (GATA binding protein 4)
- acvr2ba (activin A receptor type 2Ba)
- agfg1b (ArfGAP with FG repeats 1b)
- snai1a (snail family zinc finger 1a)
- smad4a (SMAD family member 4a)
- tll1 (tolloid-like 1)
- msx2b (muscle segment homeobox 2b)
- tbx2b (T-box transcription factor 2b)
- grem1a (gremlin 1a, DAN family BMP antagonist)
- bmp6 (bone morphogenetic protein 6)
- nog2 (noggin 2)
- snai2 (snail family zinc finger 2)
- vox (ventral homeobox)
- bmpr2a (bone morphogenetic protein receptor type 2a)
- chrd (chordin)
- pcca (propionyl-CoA carboxylase subunit alpha)
- smad7 (SMAD family member 7)
- smad10a (SMAD family member 10a)
- acvr1l (activin A receptor, type 1 like)
- rack1 (receptor for activated C kinase 1)
- id3 (inhibitor of DNA binding 3)
- nog1 (noggin 1)
- gata1a (GATA binding protein 1a)
- ube2s (ubiquitin-conjugating enzyme E2S)
- gata3 (GATA binding protein 3)
- msx1b (muscle segment homeobox 1b)
- crim1 (cysteine rich transmembrane BMP regulator 1 (chordin-like))
- nog3 (noggin 3)
- smurf1 (SMAD specific E3 ubiquitin protein ligase 1)
- fstl1a (follistatin like 1a)
- bmp4 (bone morphogenetic protein 4)
- bmp15 (bone morphogenetic protein 15)
- gata2a (GATA binding protein 2a)
- bambib (BMP and activin membrane bound inhibitor b)
- smurf2 (SMAD specific E3 ubiquitin protein ligase 2)
- acvrl1 (activin A receptor like type 1)
- bmpr1aa (bone morphogenetic protein receptor type 1Aa)
- rpl15 (ribosomal protein L15)
- msx3 (muscle segment homeobox 3)
- gata6 (GATA binding protein 6)
- smad1 (SMAD family member 1)
- zeb1b (zinc finger E-box binding homeobox 1b)
- twsg1a (twisted gastrulation BMP signaling modulator 1a)
- smad6b (SMAD family member 6b)
- snai1b (snail family zinc finger 1b)
- ventx (VENT homeobox)
- alg5 (ALG5 dolichyl-phosphate beta-glucosyltransferase)
- bmp5 (bone morphogenetic protein 5)
- bmp2a (bone morphogenetic protein 2a)
- gsc (goosecoid)
- gata5 (GATA binding protein 5)
- tp63 (tumor protein p63)
- bmpr1ab (bone morphogenetic protein receptor type 1Ab)
- bmp1b (bone morphogenetic protein 1b)
- admp (anti-dorsalizing morphogenic protein)
- smad6a (SMAD family member 6a)
- bmpr2b (bone morphogenetic protein receptor type 2b)
